# PMC5287109-supp Gad.290940.116 Supplemental Table 1.xlsx-MEM6 V MEM72 MEM6 up-TargetID

Organism: Homo sapiens
Source: Enrichr library Rummagene signatures
Set type: gene sets mined from supplementary tables of open-access papers
Resource: https://rummagene.com/

Labelled up (1019):
SETDB2, SMPD2, SHPK, ZWINT, HOMER2, MCM8, MCUR1, MINDY1, MYO9B, RMI1, HACL2, ACP2, MREG, SS18L1, PSMG1, IDH2, KLHL28, SLC25A15, ATP6V0A4, RFPL4A, MIPEP, SHMT2, TRIOBP, SUCLG2, MAPK12,
PDE3A, POC1A, IRF4, TUBA3C, RACGAP1, WDR91, RPL23A, FBXL7, PDCD2, WDFY1, LRR1, E2F2, ITGA9, EEIG2, AKAP12, NFKBIZ, WDR90, VEPH1, FAH, HIBCH, GYPC, GRAMD4, PTGR2, PLXNC1, CENPE,
PCLAF, KIT, TAF1C, THOC6, CHMP6, PLEKHG3, IMPA2, TTC12, PGM1, MLPH, DAAM2, IPO9, ZFYVE19, MED7, ZFYVE16, PARD6G, SLC47A2, USP48, PA2G4, GGH, TBC1D14, ATP10A, CXCL2, TMSB15A, CCNB1,
CCDC34, ROBO2, UBXN11, FHOD1, IVD, FMN2, SPC25, TMEM67, SPIN4, FAM167B, IGF2BP2, UBL7, RTN4R, KAT2B, PHF19, TUBA1A, TNFRSF14, TRIM63, CTSC, RAB27A, RTKN, XYLB, GRIPAP1, SSBP4, OSBPL5,
IVNS1ABP, EVA1A, CHAC1, NUF2, GABRA5, PKMYT1, SMC4, POU3F1, ST6GAL1, XRCC3, NEIL3, MTR, FANCL, STXBP6, MOB1B, NCAPH2, RUMY2, SYNGR1, HAUS4, CHSY3, CXCL3, C1QTNF9B, CXCL1, TIMELESS, RHBDL2,
APOO, PDZRN3, CDK5R1, ASIC1, NEK1, G6PC3, TYMS, PTTG2, DCTN1, SMPDL3A, ZNF703, HPS4, PLEKHO2, ABCC4, TRIP13, CLDND2, MAVS, CDC45, LDLRAD3, CRTAP, RFC3, GPAA1, AGAP3, PTTG1, SKP2,
C1QTNF9, TPCN2, HEMK1, GTF2F2, SEMA3E, MBTD1, PRKCH, CDKN3, APOBEC3F, USP13, HK2, SHTN1, PIR, FRMD6, HMGN2, UNKL, GAMT, SPG7, QTRT1, EIF3CL, MED22, KIF4A, EID2B, NCAPD2, COPS6,
CHCHD10, METRN, SPCS3, HNRNPA1, SSX2, FANCD2, DSCC1, TPX2, STARD5, ROPN1B, FOXM1, PRMT1, P2RX6, SYNC, NUP93, BTD, GSTZ1, RRBP1, AURKB, TRIM49, CCDC88A, FAHD2B, SSX6P, PLXNA1, MSI2,
SNAI2, DNASE2B, ARNT2, PCNA, LRGUK, CEP78, PARP1, TSPAN14, MCF2, DUT, NEDD9, BOLA2B, CDC7, TRIM64C, ANLN, LMNB1, MCCC1, ITGB1BP1, SEMA5A, FIGNL1, LRRC45, ILF3, ORC6, KYAT3, SLC45A2,
METTL9, DOCK7, TMEM51, NUP155, SULT1A3, VRK1, EIF3K, PSRC1, NIT2, FGD1, GPATCH4, IMMT, BOP1, SLC5A6, SNUPN, TMEM201, CHEK1, ANTKMT, UGCG, GLRX2, UHRF1, UCK2, IFT81, ODC1, MACROD1,
ZWILCH, RAB32, DIAPH3, ASAH1, SLC43A3, PLS3, TCF25, RRM1, CDC25C, PHTF1, WFDC1, LXN, LMF2, FANCG, ARPC1B, MRPL12, FAM86B1, TMPO, CIP2A, CARHSP1, BAIAP2L2, BCL2, NCAPG, CDCA4, TRIM77,
STX7, CPVL, TRPV2, ACY1, PPAN-P2RY11, RNF31, DDX56, SMYD3, RHOJ, ERCC6L, SULT1A2, RAD51D, HMGB2, SLC7A2, KDELR3, SORBS1, KIF14, HNRNPD, CENPM, RPL14, POLQ, ALG3, LIX1L, RAD51AP1, TTYH2,
RFPL2, ANXA6, MCM10, TDRD7, RPS6KA5, KIF2C, CABLES1, RAD54L, NAV2, PNKD, DEPDC1, CHTF18, FAM86B2, ZNF697, GNPTAB, RAB38, ESCO2, TIMP2, BUB1, AVEN, CENPL, PSG8, MYO3B, TXN2, NRBP2,
RTCA, SGSH, PSG4, ST3GAL6, CSE1L, ADGRG1, MOCS1, SPATS2, POLR3C, NR2C2, PI15, CEACAM6, MELK, E2F7, GYS1, SAP30, ATG3, BRCA1, NFX1, BIRC7, MAP3K6, OSGEPL1, DNAJC14, BARD1, TRIM49D2,
TSKU, IPO4, TMEM132A, TOMM40L, SLC38A6, MNS1, SSX4B, CINP, PLSCR1, CD83, PDLIM3, EML3, TSPAN10, PDHB, TRIM62, TACC3, PLP1, TUBB, STK32B, BCAR3, RPL13, GTF2H4, KANK1, GALNT11, RFX5,
MCM3, PLK1, SPIDR, AP3M2, POLD2, PPEF1, NIPSNAP2, FAHD2A, CENPI, MYO5A, KIF15, RFC2, EARS2, ATOH8, POLE2, TSPAN3, TBCD, TUBB2A, APH1B, BAMBI, CTCFL, UBR7, CENPK, GOLM1, MMP8,
DUSP22, APOBEC3B, TAP2, NEK2, ACSBG1, APOLD1, TUBA3D, GMNN, HAGHL, KPNB1, OIP5, SRSF1, RBMX, FMNL2, UST, PPDPF, MGMT, ST7, BNC2, INTS1, MLANA, DUS3L, APOBEC3G, LSAMP, GTSE1,
SPATS1, NDC80, PAG1, SGSM2, PLK4, CENPA, DRC4, SMC2, SESTD1, TOP1MT, EXOSC4, SNX8, ASF1B, TESK2, LFNG, TRIM64, CEACAM7, SSX2B, MCM4, KIFC1, MITF, FANCE, LDHA, COQ2, DIPK1A,
NARS2, TRIM32, DLGAP5, SSX3, PPIC, ERGIC1, POLA1, APOBEC3H, SRM, EEF2K, CDK12, IAH1, CFAP74, CENPN, SKA1, CKAP2, DUSP6, MCC, TIGD5, SNX5, DIAPH2, PTGES2, WDR77, ARHGEF11, CHRNA5,
MSN, NOL3, ECM1, FANCI, ZNF518B, TTYH3, NUDT18, OR7A10, PRAG1, CHAF1B, TBC1D16, CCNF, HAUS8, POLA2, VEGFB, APOBEC3D, PSG3, LZTS1, MAN2C1, DGKQ, TRIM43B, BOLA2, NIN, PSG1, PPM1M,
ALDH7A1, MYH10, CDC20, DHTKD1, SSX8P, PUM3, PLA2G4A, GBA1, MYLK3, SSX7, CCNA2, TCIRG1, BLM, ANKS1A, NCALD, ITFG2, POLR2I, CDCA7, KRCC1, MOCOS, MT2A, CCDC138, CLCC1, DAB2, SULT1A1,
RNASEH2B, CTTN, WDR4, NCKAP5, DPYSL3, PCDH7, UPF3A, AMDHD2, SLCO5A1, ELOVL2, BCKDK, RFC4, TFAP2A, THG1L, ITK, ST3GAL4, POLR2L, KRT27, EPB41L2, FECH, CRYL1, MSH2, DYNC1I1, UCN2, TEAD2,
PLSCR3, KIF20A, CENPO, FABP7, APRT, FAM174B, DYNC2I2, GCNT2, ACTB, BZW2, TRIM49C, SGCD, CLYBL, DGAT1, SMYD4, POPDC3, TYRP1, KIF11, LEF1, MT1X, HACD1, NLK, GSTO1, TRAF3IP2, BRD9,
RGS1, PNKP, PLCG1, OLFM1, COQ3, PTRH1, RNF125, TMEM175, ACTG1, UBE2T, STEAP1B, SPG21, CDCA5, AARS2, PROM1, RGS20, TOP2A, MOB3B, TUBA1C, CRACD, RRM2, NUDT15, CREB1, EBPL, SGO2,
RGS12, BIRC5, SLC24A5, CENPT, EMG1, CENPU, MYLK, RTN4, GATD1, SIGMAR1, LRP8, B9D1, BCL11A, TTLL4, HNRNPA1L3, TUBB3, BACE2, ALG9, MARCKSL1, GGCT, CAPN3, PYCARD, CCNG1, OAS3, PRR5,
ISM1, NUDT6, KIF23, CEACAM1, OCA2, SLC25A1, NDUFAF3, AURKA, GCSH, RNF144A, KNTC1, RPUSD3, TMEM160, KIF26B, CEP55, LYST, SLC25A16, PRKD3, HPGD, MCM7, TRIM64B, RPUSD4, IGFBP5, FGF12, USP1,
HEXD, PCSK7, KIF17, SLC25A13, CHD1L, CBR3, SH3GLB2, FEN1, GPR19, CHCHD6, BCL2A1, VWA8, SSX5, ASPM, CNPY4, ACCS, ACOX3, ADAM23, CENPH, ITPKB, RIMKLB, ANKRD6, DARS2, DPP7, STIL,
RTP4, C1QBP, EEF1B2, MRPL15, HNRNPA2B1, DCLK1, ESPL1, MAD2L1, KATNB1, CYP20A1, PLEKHH1, GAPDHS, PDGFD, NECAB3, FBXL6, CYP27A1, CHCHD5, SH3TC1, VPS26B, AHCY, SNX12, VARS1, UCHL5, ADSL, CTLA4,
ATAD2, NUSAP1, TMEM141, RENBP, CACHD1, MCM6, RRP7A, AKAP7, SLC27A3, SLC25A40, PPAN, CDC25A, EEF2KMT, PDSS1, PLA1A, GAS1, MTFP1, RPP40, TROAP, IGFBP1, FXYD6, SLC19A1, SOX2, STMN1, RUMY3,
MLLT11, SLC37A4, TMEM44, SNX21, RHBDF2, MYO10, TMEM177, PLAT, LIG1, GPRC5B, TRPM1, ASB7, DDX12P, HNRNPAB, ENC1, ROPN1, RSRC1, CDT1, FXYD6P3, BCAP29, FNBP1L, CCNE2, TSPO, DTL, CPN1,
STUB1, ANTXR1, CDCA3, CSK, PFKL, RUMY4, AGBL5, SEMA6A, NUP98, CLN6, PAFAH1B3, PLTP, RRP7BP, TNS1, LGALS3BP, DESI1, KIF22, BUB1B, SERINC5, FAM89A, UBE2E3, HSD17B11, LUM, SLC29A1, DDX11L8,
RFLNB, MYO19, TRIM51G, SLC25A11, FABP5, UCKL1, INTS3, TBC1D4, MORF4L1, FRMD4A, TRIM49B, CSTF3, DNAH14, TBC1D7, MAPK4, NUDT1, MERTK, SSX1, HJURP, GNB4, DUSP4, GPSM2, BCAN, TYW2, KLF15,
PEMT, ST8SIA1, HINT3, HNRNPA1L2, SHCBP1, IFT38, PARVB, FBXO2, CA14, GCAT, ZNRD2, ZNF689, PHACTR1, CEP104, SORD, RANBP1, PAQR8, GJB1, ERBB3, OGDHL, NCAPG2, KCTD9, CDK2, DCPS, GFOD1,
TDP1, TMC6, ACP5, PSMC3IP, POLR3B, TRIM49D1, BCKDHA, EIF3C, POMGNT1, FOXRED2, PABIR2, SLC39A11, CHST14, UTP11, ABCC2, TDRD3, BCKDHB, CDCA8, TFF3, RFPL1, GCNT3, OR7A17, ADI1, TMEM164, SSX9P,
NAGLU, DBNL, GOLGA7B, INCENP, SLC47A1, WDR72, RUMY1, CKAP2L, MCOLN2, SLC38A10, CBX3, PIP4P2, LAMA1, MTMR2, RFPL3, IGSF3, SLC26A4, OSTM1, ASH2L, MND1, DDX11, FSTL1, MASTL, SPP1, SPDL1,
ASB9, HPS1, PSG9, ADD3, CTSD, SRPX, SLC11A2, PAQR4, GREB1, MICAL1, LRRFIP1, GINS4, RNASEH2A, MTHFD1, PSG7, GRWD1, ATP5F1D, CORO1B, SCARB1, CEMIP2, TUBB4B, IRX6, TUBG1, WDR55, CTPS1,
MCRS1, PSEN2, LAMB1, DOCK10, TEAD4, PTMA, SLC49A4, CEP152, PTGFRN, TARBP1, RIPK4, RFPL4AL1, PYGL, SRI, FBLN1, NDUFV2, GCLM, POLR3K, EXO1, GCDH, APEH, CITED1, SNAP25, SNX10, SACK1D,
SIRPA, OGG1, ALDH1B1, PDLIM7, PTTG3P, TIPE1, HMBS, COMMD10, POLR3G, MAFF, PBK, XPO1, SGO1, SPACA6, CDCA2, CCDC71, KIF4B, RNF144B, PDK3, NADSYN1, PRR11, CDC25B, TMEM120A, ITPKA, TK1,
DEPDC1B, CHAF1A, ACAD9, ZNF280D, NQO2, FBXO5, RPS6KA4, ATP10B, HMMR, PRIM1, CD151, POLD1, STEAP1, ABCB6, IMPDH2, IGSF11, ANKRD9, GPM6B, BCAS3, HAUS7, UBE2C, CCNB2, FANCB, PKNOX2, ROBO1,
PHLDB2, GOSR2, TRIM51, MRPL23, SARS2, TRMT61A, PIMREG, LUC7L3, FABP5P3, DNMT1, PGP, GINS2, HES6, NLGN1, SASS6, PSG6, SSX4, LRATD2, DCT, INPP4B, UAP1L1, LSM5, EDNRB, CEACAM5, LONRF1,
HERC2, ODF2, ANKRD16, TF, PFAS, ABI2, SLC7A11, SPC24, CENPF, TLNRD1, PRC1, SULT1A4, TTK, MED25, TRIM43, RHOBTB2, RNF213, POLR2E, IFI44

Study: PMC5287109
